# Regulation of Cilium Assembly (GO:1902017)

Organism: Homo sapiens
Source: Enrichr library GO Biological Process 2026
Set type: genes annotated to a Gene Ontology biological process
Resource: http://www.geneontology.org/

Genes (89):
ODAD3, EVI5L, ENTR1, CROCC, TBC1D15, TBC1D1, FUZ, IFT20, EVI5, TBC1D2B, INTU, PPP1R35, RABL3, CCDC88A, CEP128, TBC1D10C, ARF4, SDCCAG8, IFT88, MARK4, CYLD, RAB11B, LIMK2, TCHP, TBC1D19,
TAPT1, TBC1D20, YAP1, TBC1D2, TBC1D10A, ARHGAP35, DCDC2, MAPK15, LPAR1, TBC1D14, SGSM3, GDI2, TMEM216, RAB29, DYNLT2B, HTT, TBC1D8, MARCHF7, TBC1D5, SYNE2, CEP97, LUZP1, SYNE1, TBC1D7, TBC1D13,
CEP120, KCTD17, KIF24, DYNC2LI1, BBS4, GSK3B, RAB11FIP3, RAB11A, MCIDAS, CDKL1, ATG3, TBC1D16, CCP110, WDR44, CDK10, TBC1D22A, ODF2, SAXO1, TESK1, WDPCP, TBC1D22B, TBC1D30, AKT1, TBC1D21, ATG5,
ODF2L, USP6NL, IFT140, RABEP2, TBC1D3, RABGAP1, TBC1D10B, MPHOSPH9, TBC1D24, TBC1D17, TRIM32, CDKL5, TBC1D9B, LIMA1
